methionine adenosyltransferase activity
Homo sapiens, Gene Ontology annotations

Catalysis of the reaction: ATP + L-methionine + H2O = phosphate + diphosphate + S-adenosyl-L-methionine.

Identifier: GO:0004478
Parent terms: is a transferase activity, transferring alkyl or aryl (other than methyl) groups
Aspect: molecular function
Evidence codes: EXP inferred from experiment; IBA biological aspect of ancestor; IDA direct assay; IEA electronic annotation; IMP mutant phenotype

Genes annotated directly (2):
- MAT2A (methionine adenosyltransferase 2A): enables, IDA PMID:10644686; EXP PMID:23189196; IDA PMID:25075345; IMP (part of S-adenosylmethionine biosynthetic process; occurs in nucleus) PMID:25900080; 3 more
- MAT1A (methionine adenosyltransferase 1A): enables, IDA PMID:10677294; IEA; IBA

Complexes and other annotated entities (2):
- S-adenosylmethionine synthase, MAT2A-MAT2B variant: enables, IDA PMID:25075345
- Methionine adenosyltransferase complex variant 1: enables, IDA PMID:25075345
